GO Biological Process Annotations 2015
Organism: Homo sapiens
Source: Harmonizome

response to cobalamin: EGFR, RELA
  Any process that results in a change in state or activity of a cell or an organism (in terms of movement, secretion, enzyme production, gene expression, etc.) as a result of a cobalamin (vitamin B12) stimulus. (Gene Ontology, GO_0033590)
deoxyadenosine catabolic process: ADA
  The chemical reactions and pathways resulting in the breakdown of deoxyadenosine, 2-deoxyribosyladenine, one of the four major nucleosides of DNA. (Gene Ontology, GO_0006157)
otic vesicle morphogenesis: EYA1, TBX1
  The process in which the anatomical structures of the otic vesicle are generated and organized. The otic vesicle is a transient embryonic structure formed during development of the vertebrate inner ear. (Gene Ontology, GO_0071600)
negative regulation of vasculogenesis: XDH
  Any process that stops, prevents or reduces the frequency, rate or extent of vasculogenesis. (Gene Ontology, GO_2001213)
negative regulation of l-glutamate transport: TNF
  Any process that stops, prevents, or reduces the frequency, rate or extent of L-glutamate transport. (Gene Ontology, GO_0002037)
datp catabolic process: ADA, NUDT1, SAMHD1
  The chemical reactions and pathways resulting in the breakdown of dATP, deoxyadenosine triphosphate (2'-deoxyadenosine 5'-triphosphate). (Gene Ontology, GO_0046061)
negative regulation of superoxide anion generation: AATF, ACP5
  Any process that stops, prevents, or reduces the frequency, rate or extent of enzymatic generation of superoxide by a cell. (Gene Ontology, GO_0032929)
negative regulation of gastric acid secretion: OXT, OXTR, TFF2, UCN
  Any process that decreases the rate frequency or extent of gastric secretion. Gastric secretion is the regulated release of gastric acid (hydrochloric acid) by parietal or oxyntic cells during digestion. (Gene Ontology, GO_0060455)
ubiquitin homeostasis: IDE
  Any process involved in the maintenance of an internal steady state of ubiquitin monomers and free ubiquitin chains at the level of the cell. (Gene Ontology, GO_0010992)
female somatic sex determination: FOXL2
  The determination of sex and sexual phenotypes in a female organism's soma. (Gene Ontology, GO_0019101)
glucuronate catabolic process: AKR1A1
  The chemical reactions and pathways resulting in the breakdown of glucuronate, any salt or ester of glucuronic acid. (Gene Ontology, GO_0006064)
positive regulation of phospholipid scramblase activity: PRKCD
  Any process that activates or increases the frequency, rate or extent of phospholipid scramblase activity. (Gene Ontology, GO_1900163)
maintenance of sister chromatid cohesion: DSCC1, MAU2, NIPBL, RB1
  The process in which the association between sister chromatids of a replicated chromosome is maintained as chromosomes condense, attach to the spindle in a bipolar orientation, and congress to the metaphase plate. (Gene Ontology, GO_0034086)
vestibular reflex: NR4A3, SLITRK6, TMC1, TMC2
  A reflex process in which a response to an angular or linear acceleration stimulus begins with an afferent nerve impulse from a receptor in the inner ear and ends with the compensatory action of eye muscles. Signaling never reaches a level of consciousness. (Gene Ontology, GO_0060005)
interleukin-21 secretion: FOXP1
  The regulated release of interleukin-21 from a cell. (Gene Ontology, GO_0072619)
l-lysine catabolic process: AADAT, AASS, DLST, PIPOX
  The chemical reactions and pathways resulting in the breakdown of L-lysine, the L-enantiomer of (S)-2,6-diaminohexanoic acid. (Gene Ontology, GO_0019477)
mannan catabolic process: MANBA
  The chemical reactions and pathways resulting in the breakdown of mannan, the main hemicellulose of soft (coniferous) wood, made up of D-mannose, D-glucose and D-galactose. (Gene Ontology, GO_0046355)
positive regulation of osteoclast proliferation: OCSTAMP
  Any process that increases the rate, frequency, or extent of the multiplication or reproduction of osteoclasts, resulting in the expansion of an osteoclast cell population. (Gene Ontology, GO_0090290)
dendritic cell cytokine production: CAMK4, KIT
  Any process that contributes to cytokine production by a dendritic cell. (Gene Ontology, GO_0002371)
negative regulation of heart induction: WNT3A
  Any process that stops, prevents or reduces the frequency, rate or extent of heart induction. (Gene Ontology, GO_1901320)
damp phosphorylation: AK9
  The process of introducing a phosphate group into dAMP, deoxyadenosine monophosphate, to produce dADP. Addition of two phosphate groups produces dATP. (Gene Ontology, GO_0061565)
paraxial mesodermal cell fate commitment: FOXC2, WNT3A
  The process in which a cell becomes committed to become a paraxial mesoderm cell. (Gene Ontology, GO_0048343)
positive regulation of cell volume: SLC12A2
  Any process that increases cell volume. (Gene Ontology, GO_0045795)
l-alanine catabolic process: AGXT, AGXT2, GPT, GPT2
  The chemical reactions and pathways resulting in the breakdown of L-alanine, the L-enantiomer of 2-aminopropanoic acid, i.e. (2S)-2-aminopropanoic acid. (Gene Ontology, GO_0042853)
catecholamine catabolic process: COMT, DBH, LRTOMT, MAOA, MAOB, SLC6A3
  The chemical reactions and pathways resulting in the breakdown of any of a group of physiologically important biogenic amines that possess a catechol (3,4-dihydroxyphenyl) nucleus and are derivatives of 3,4-dihydroxyphenylethylamine. (Gene Ontology, GO_0042424)
nuclear polyadenylation-dependent ncrna catabolic process: EXOSC10, EXOSC2, EXOSC3, EXOSC9
  The chemical reactions and pathways occurring in the nucleus and resulting in the breakdown of a noncoding RNA (ncRNA) molecule, initiated by the enzymatic addition of a sequence of adenylyl residues (polyadenylation) at the 3' end the target ncRNA. (Gene Ontology, GO_0071046)
regulation of caveolin-mediated endocytosis: CAV3, NEDD4L, PROM2, SRC, UNC119
  Any process that modulates the frequency, rate or extent of caveolin-mediated endocytosis. (Gene Ontology, GO_2001286)
constitutive protein ectodomain proteolysis: ADAM10
  The proteolytic cleavage of transmembrane proteins and release of their ectodomain that occurs constantly, regardless of environmental conditions or demands. (Gene Ontology, GO_0051089)
negative regulation of hepatocyte proliferation: CPB2, FBXW7, LIMS2
  Any process that stops, prevents or reduces the frequency, rate or extent of hepatocyte proliferation. (Gene Ontology, GO_2000346)
left lung morphogenesis: NODAL, PITX2
  The process in which anatomical structures of the left lung are generated and organized. (Gene Ontology, GO_0060460)
